Transcription factor: ZNF765 (zinc finger protein 765)
Species: Homo sapiens
Database: ChEA3 tissue library, breast
Content: genes co-expressed with the factor in samples of this tissue

Co-expressed genes (300):
C2orf81, ZNF674, CA5A, ZNF850, GEMIN6, RP11-111M22.2, MCF2L2, CCDC30, ZNF774, ZNF225, ZNF556, ZNF793, ZNF283, ZNF519, MTO1, PPP5D1P, ALG11, HYKK, ACBD7, RPS6KA5, OLA1P3, SCAI, ZNF383, GALR1, ZNF554,
ZNF891, CYB5R5, HELB, NMNAT1, TYW5, SLC4A5, DNAL1, ZKSCAN3, ATP6V0A2, ZNF430, CYP3A5, TOGARAM2, CCDC125, RASEF, SAG, ZNF766, AP4S1, RP11-307A17.2, C5AR2, LRRC57, RP11-455G16.1, ABRAXAS1, KIR3DX1, AC156455.2, RP11-169L17.3,
TMEM236, DPY19L2P2, TMEM192, ZNF280D, KLRD1, SMIM31, NOS1, SLC35E3, FGF13, ZNF844, DRAXIN, MTRFR, RP11-15G8.1, RAD51D, METTL2B, ZNF665, MORN3, DNAI4, TCF23, EFCAB11, GABPB2, SCN3B, RP11-10O17.1, GSG1, ZNF829,
RP11-74M13.4, ZNF506, ZNF445, KCTD19, NPFFR1, TCEANC2, EYS, AGBL1, SLC7A14, ASB3, THAP6, CHST6, MYLK3, C2orf92, ZNF8, ATP10B, HINFP, NKAP, CCDC122, TMEM212, FBXO48, ZNF483, IZUMO1, ZNF562, WTIP,
RILPL2, INO80C, ZFP14, DCDC1, ACOT11, MEIOC, RNF125, MYCBPAP, KCNV1, C4orf36, TSPAN10, ASPA, NANOG, ZNF670-ZNF695, FRRS1L, CYB5R4, XPNPEP3, CDH7, MED9, ZNF611, CSPG4P12, OPRD1, AC007040.11, ORC4, GADL1,
CFAP221, TBC1D32, CATSPER2, AL590235.1, OR7D2, KPNA5, SULT1B1, CROCCP3, TMEM130, ZNF713, KCNA7, ZNF429, MAPKAPK5, TMC2, L2HGDH, SSBP2, HTN1, ZNF780A, AC008072.1, ZBTB8A, RAD9B, ZNF619, XRCC2, ZNF675, LRIG2,
WDPCP, ZNF345, PKD1L2, FRK, CFAP69, ZNF321P, AC073065.3, CHRNA7, ZNF566, LRRC74B, PCDHA4, UNC80, RP11-308D16.2, WDR31, CA5B, CTCFL, TCAF2, TPH2, LYRM7, RP11-153M7.3, ZNF154, C8orf34, PSPN, TMEM116, ZNF471,
IRGQ, SNX29P2, CDH8, PIGP, ZNF549, RP5-1000K24.2, BCL2L15, ZNF440, GYG2P1, XKR9, AL023806.1, ZRANB3, PUS7L, TRMT9B, CLN5, TPM3P9, RP11-2I17.1, DNAH9, CCDC127, MORC4, CYSLTR1, CACNB4, STK33, FAM153B, RPP14,
NPAP1, TLCD2, KLHL33, SLFN12L, CFAP92, ATXN3, ZNF714, KSR2, PATE4, SEC14L6, C4BPB, PAAF1, SIGLEC8, MTCO1P25, UNC13C, ZNF100, GLIPR1L2, SLC25A16, ABHD12B, LRRC2, FAAP24, MIPOL1, SLC27A5, CHST12, ERVW-1,
IDO2, RP11-58E21.1, ZNF347, SULT1C5P, SLC26A8, TMEM182, ZNF250, IGFL4, LCTL, FAM106A, FAM228B, PDE6A, KCNE1, NOPCHAP1, OR7E94P, PEAK1, PCBD2, CDKL5, GPR82, FOXL2NB, ZNF396, WDR93, AKAP5, BNIP3P28, BLOC1S6,
HAP1, SMAD2, AFG2A, TMEM266, UQCRHL, PNLIPRP1, ZNF726, POU5F2, CRYBB2P1, RP11-44F14.1, RP11-231P20.2, METTL6, EPS15P1, ABHD18, SCAND2P, ZNF268, DELEC1, HYAL4, CCDC158, SLC36A2, CCDC144A, RPAP2, ARHGAP28, IGHVII-30-43, EPPIN,
CCDC38, ASTN2, PLCXD1, ZBTB25, DLEU1, GRAMD4P3, DACT3, DAPK2, ANKS4B, DDX25, RP11-484L7.2, LCLAT1, CLLU1, RNFT2, LINC00680, LRRTM4, TVP23C, ZNF493, C2CD3, CEP43, ODF2L, CCR4, GOLGA6L22, ADAM32, TMEM67
